# PD182875

Organism: Homo sapiens
Source: Probes & Drugs

Targets (18):
- ADORA3 (adenosine A3 receptor): cellular pActivity 4.5
- GABRA1 (gamma-aminobutyric acid type A receptor subunit alpha1): biochemical pActivity 6.79
- GABRA2 (gamma-aminobutyric acid type A receptor subunit alpha2): biochemical pActivity 6.79
- GABRA3 (gamma-aminobutyric acid type A receptor subunit alpha3): biochemical pActivity 6.79
- GABRA4 (gamma-aminobutyric acid type A receptor subunit alpha4): biochemical pActivity 6.79
- GABRA5 (gamma-aminobutyric acid type A receptor subunit alpha5): biochemical pActivity 6.79
- GABRA6 (gamma-aminobutyric acid type A receptor subunit alpha6): biochemical pActivity 6.79
- GABRB1 (gamma-aminobutyric acid type A receptor subunit beta1): biochemical pActivity 6.79
- GABRB2 (gamma-aminobutyric acid type A receptor subunit beta2): biochemical pActivity 6.79
- GABRB3 (gamma-aminobutyric acid type A receptor subunit beta3): biochemical pActivity 6.79
- GABRD (gamma-aminobutyric acid type A receptor subunit delta): biochemical pActivity 6.79
- GABRE (gamma-aminobutyric acid type A receptor subunit epsilon): biochemical pActivity 6.79
- GABRG1 (gamma-aminobutyric acid type A receptor subunit gamma1): biochemical pActivity 6.79
- GABRG2 (gamma-aminobutyric acid type A receptor subunit gamma2): biochemical pActivity 6.79
- GABRG3 (gamma-aminobutyric acid type A receptor subunit gamma3): biochemical pActivity 6.79
- GABRP (gamma-aminobutyric acid type A receptor subunit pi): biochemical pActivity 6.79
- GABRQ (gamma-aminobutyric acid type A receptor subunit theta): biochemical pActivity 6.79
- TNKS (tankyrase): biochemical pActivity 6.22
